Duane retraction syndrome 2
Homo sapiens, Rat Genome Database disease ontology annotations

A Duane retraction syndrome that has material basis in heterozygous mutation in the CHN1 gene on chromosome 2q31.

Identifier: DOID:0061028
Synonyms: CHN1-RELATED CONDITION; Duane retraction syndrome type 2; Duane syndrome type 2; DURS2
Parent terms: is a autosomal dominant disease; is a Duane retraction syndrome
Evidence codes: IAGP association of genotype and phenotype

Genes annotated directly (2):
- CHN1 (chimerin 1): IAGP from ClinVar; IAGP from OMIM; IAGP from ClinVar PMID:20535495; 3 more
- MAFB (MAF bZIP transcription factor B): IAGP from ClinVar PMID:27181683
